# Bodily Secretions

Organism: Rattus norvegicus
Source: miEAA, miRWalk Organs mature

microRNAs (2):
rno-miR-150-5p, rno-miR-194-5p
